Gene list: 16849555-22genes
Species: Homo sapiens
Database: Harmonizome dataset GeneSigDB Published Gene Signatures
Study: PMID:16849555
Link: http://genesigdb.org/genesigdb/signaturedetail.jsp?signatureId=16849555-22genes
Set type: PubMedID
Association: gene-PubMedID associations by PubMedID of publication reporting gene signature
Measurement: association by data aggregation

Genes (22):
- ACTB (actin beta)
- ACTN1 (actinin alpha 1)
- ASPM (assembly factor for spindle microtubules)
- AURKA (aurora kinase A)
- CAPRIN2 (caprin family member 2)
- CDKN3 (cyclin dependent kinase inhibitor 3)
- CEP55 (centrosomal protein 55)
- CKS2 (CDC28 protein kinase regulatory subunit 2)
- DUSP4 (dual specificity phosphatase 4)
- EPHA2 (EPH receptor A2)
- FGFBP1 (fibroblast growth factor binding protein 1)
- FOXM1 (forkhead box M1)
- NCAPG (non-SMC condensin I complex subunit G)
- ODC1 (ornithine decarboxylase 1)
- RRM2 (ribonucleotide reductase regulatory subunit M2)
- SERPINE2 (serpin family E member 2)
- SNORA48 (small nucleolar RNA, H/ACA box 48)
- TNFRSF6B (TNF receptor superfamily member 6b)
- TRIP13 (thyroid hormone receptor interactor 13)
- TUBG1 (tubulin gamma 1)
- VRK1 (VRK serine/threonine kinase 1)
- ZWILCH (zwilch kinetochore protein)
